GO term: ribosome biogenesis
Species: Aspergillus nidulans FGSC A4
Database: Gene Ontology annotations
Description: A cellular process that results in the biosynthesis of constituent macromolecules, assembly, and arrangement of constituent parts of ribosome subunits; includes transport to the sites of protein synthesis.
Identifier: GO:0042254
Synonyms: ribosome biogenesis and assembly
Parent terms: is a ribonucleoprotein complex biogenesis
Child terms with annotated genes: ribosomal subunit export from nucleus (22); rRNA processing (175); ribosome assembly (33); ribosomal large subunit biogenesis (63); ribosomal small subunit biogenesis (83)
Aspect: biological process
Evidence codes: IBA biological aspect of ancestor; IEA electronic annotation

Genes annotated directly (5):
- ANIA_01366 (putative AAA family ATPase/60S ribosome export protein Rix7): involved in, IBA
- dbp7 (putative ATP-dependent RNA helicase): involved in, IBA
- ANIA_07205 (ribosome biosynthesis protein RRB1): involved in, IBA; IEA
- ANIA_00728 (RNA-binding snoRNP assembly protein NAF1): involved in, IBA; IEA
- ANIA_00659 (ribosome biogenesis protein URB2): involved in, IBA

Genes annotated directly: involved in, IEA (29):
- ANIA_00647 (snoRNA-binding rRNA-processing protein IMP4)
- ANIA_00695 (uncharacterized protein)
- ANIA_00889 (GTP-binding protein Obg)
- ANIA_01319 (uncharacterized protein)
- ANIA_01474 (rRNA-processing endoribonuclease)
- ANIA_02210 (ATP-binding cassette family ATPase ARB1)
- ANIA_02734 (60S ribosomal protein uL10)
- ANIA_04232 (Brix domain-containing protein)
- ANIA_05443 (guanine nucleotide exchange factor SDO1)
- ANIA_05520 (60S ribosomal protein eL8)
- ANIA_06085 (putative ATP-dependent RNA helicase (Hrh1))
- ANIA_06171 (snoRNA-binding rRNA-processing protein IMP3)
- ANIA_06266 (small subunit rRNA maturation protein TSR1)
- ANIA_06334 (GTPase BMS1)
- ANIA_06585 (ATP-dependent RNA helicase ECM16)
- ANIA_08254 (snoRNP complex protein nop10)
- ANIA_08834 (rRNA-binding ribosome biosynthesis protein RPF1)
- ANIA_10055 (ribosome biogenesis protein BRX1)
- ANIA_10175 (translation machinery-associated protein 20)
- ANIA_10200 (rRNA-binding ribosome biosynthesis protein RPF2)
- ANIA_10712 (H/ACA ribonucleoprotein complex subunit GAR1/NAF1)
- ANIA_11162 (WD repeat protein)
- dbp4 (RNA-dependent ATPase HCA4)
- erb1 (ribosome biogenesis protein ERB1)
- has1 (ATP-dependent RNA helicase HAS1)
- noc4 (ribosome biosynthesis protein NOC4)
- nop7 (mRNA-binding ribosome synthesis protein NOP7)
- spb4 (putative ATP-dependent RNA helicase spb4)
- ytm1

Further genes annotated to more specific terms (187):
ANIA_06612, ANIA_00745, ANIA_10590, ANIA_01983, ANIA_07566, pin4, ANIA_00350, ANIA_04087, efg1, drs1, ANIA_08073, ANIA_10232, rex3, ANIA_05875, ANIA_02252, ANIA_04803, ANIA_01013, dbp3, ANIA_02980, ANIA_03056, rai1, ANIA_03938, ANIA_05711, ANIA_05702, ANIA_01711,
ANIA_02437, ipi1, dbp9, ANIA_00282, ANIA_04073, ANIA_00757, ANIA_04456, ANIA_11250, ANIA_01164, ANIA_01666, sik1, spb1, ANIA_02147, ANIA_04560, ANIA_08491, ANIA_10721, ANIA_08247, ANIA_08293, rpl37, lcp5, ANIA_03313, ANIA_06912, ANIA_05010, ANIA_06244, esf2,
ANIA_04862, ANIA_02693, ANIA_08849, loc1, ANIA_02262, nsa2, ANIA_04631, ANIA_07143, ANIA_05789, nop12, ANIA_06088, ANIA_05960, ANIA_04412, ANIA_03038, ANIA_04916, rex4, ANIA_06632, utp10, ANIA_00189, rps0, ANIA_00946, ANIA_01992, ANIA_10406, ANIA_00133, ANIA_01401,
ANIA_04777, ANIA_00767, ANIA_03739, rps19, ANIA_02759, ANIA_03652, grc3, ANIA_01228, ANIA_05164, ANIA_10052, ANIA_10719, ANIA_10348, rok1, ANIA_01434, ANIA_05865, mrd1, ANIA_04748, ANIA_04581, ANIA_00984, ANIA_03413, ANIA_00475, ANIA_10798, ANIA_03455, rrp36, ANIA_02292,
bfr2, nop9, ANIA_01238, ANIA_06822, ANIA_08860, ANIA_04771, utp25, ANIA_11224, ANIA_07107, ANIA_10940, ANIA_00843, rpL3, ANIA_06310, ANIA_06629, cbf5, ANIA_08253, ANIA_00844, ANIA_05001, dbp2, ura7, ANIA_06143, LSM4, ANIA_04460, ANIA_05482, ANIA_04616,
S10a, ANIA_00247, dbp10, mak5, ANIA_10058, ANIA_00806, ANIA_06679, ANIA_02258, ANIA_02079, ANIA_10936, ANIA_04617, ANIA_04226, rrg9, ANIA_01215, nop58, ANIA_06902, ANIA_00124, mrh4, ANIA_08724, ANIA_09468, nop16, nap1, ANIA_08183, ANIA_01875, dbp8,
ANIA_00305, ANIA_04648, ANIA_04065, ANIA_04708, ANIA_00310, ANIA_04471, ANIA_00625, ANIA_02077, ANIA_04298, ANIA_07503, ANIA_06363, ANIA_00796, rrp3, tif6, rvb2, ANIA_01175, ANIA_06067, ANIA_07458, ANIA_10865, ANIA_06082, ANIA_00237, ANIA_06495, ANIA_00637, ANIA_06651, ANIA_06111,
ANIA_10943, ANIA_00074, ANIA_05871, ANIA_03812, ANIA_03760, rps21, ANIA_01957, ANIA_09398, ANIA_06265, pno1, ANIA_03657, ANIA_02263
